Organism: Homo sapiens
Source: miEAA, NPInter mature

microRNAs (4):
hsa-miR-181b-3p, hsa-miR-3529-5p, hsa-miR-379-3p, hsa-miR-543

microRNA set: RP11-518L10.5
